PMC5480077-CAS-108-1210-s002.docx-0-ZEB1 ZEB1
Homo sapiens, Enrichr library Rummagene transcription factors

Study: PMC5480077
Set type: gene sets mined from supplementary tables of open-access papers
Resource: https://rummagene.com/

Genes (19):
ACTB, CDH1, CDH2, CENPF, CLDN3, CLDN4, CLDN7, ERBB2, ESR1, FOXA1, FOXC1, GRB7, IL6, KRT17, KRT5, PGR, SNAI2, ZEB1, ZEB2
